autoimmune gastritis
Caenorhabditis elegans, Alliance of Genome Resources disease annotations

An autoimmune disease of gastrointestinal tract that is located in the stomach.

Identifier: DOID:0040090
Parent terms: is a autoimmune disease of gastrointestinal tract; is a stomach disease
Evidence codes: IEA electronic annotation

Associated genes (3):
- nkb-3 (Sodium/potassium-transporting ATPase subunit beta;putative sodium/potassium-transporting ATPase subunit beta-3): implicated via orthology, IEA based on ATP4B (Hsa)
- nkb-1 (Sodium/potassium-transporting ATPase subunit beta-1): implicated via orthology, IEA based on ATP4B (Hsa)
- nkb-2 (Sodium/potassium-transporting ATPase subunit beta): implicated via orthology, IEA based on ATP4B (Hsa)
